Organism: Homo sapiens
Source: Enrichr library UK Biobank GWAS v1
Set type: genes mapped to variants associated with a trait
Resource: https://www.ukbiobank.ac.uk/tag/gwas/

Genes (27):
- PTPRM (protein tyrosine phosphatase receptor type M)
- SAMD12 (sterile alpha motif domain containing 12)
- ZBTB10 (zinc finger and BTB domain containing 10)
- BCL11A (BCL11 transcription factor A)
- ARHGAP19 (Rho GTPase activating protein 19)
- SCAND3 (SCAN domain containing 3)
- TCF4 (transcription factor 4)
- SND1 (staphylococcal nuclease and tudor domain containing 1)
- CGREF1 (cell growth regulator with EF-hand domain 1)
- SOX5 (SRY-box transcription factor 5)
- H2BC13 (H2B clustered histone 13)
- TET2 (tet methylcytosine dioxygenase 2)
- SOX2 (SRY-box transcription factor 2)
- ZNF362 (zinc finger protein 362)
- H1-3 (H1.3 linker histone, cluster member)
- TBC1D5 (TBC1 domain family member 5)
- BHLHE22 (basic helix-loop-helix family member e22)
- FOXP2 (forkhead box P2)
- DUSP26 (dual specificity phosphatase 26)
- H2BC11 (H2B clustered histone 11)
- MRGPRX2 (MAS related GPR family member X2)
- CADM2 (cell adhesion molecule 2)
- AKT3 (AKT serine/threonine kinase 3)
- A3GALT2 (alpha 1,3-galactosyltransferase 2)
- OR14J1 (olfactory receptor family 14 subfamily J member 1)
- PINX1 (PIN2 (TERF1) interacting telomerase inhibitor 1)
- RBMX (RNA binding motif protein X-linked)

Gene set: Risk taking 2040
